Organism: Homo sapiens
Source: Enrichr library Jensen TISSUES (part 4 of 4)
Set type: genes or proteins expressed in a tissue or cell type
Resource: http://tissues.jensenlab.org/

Genes, continued:
SERINC3, SERINC4, SERINC5, SERPINA1, SERPINA10, SERPINA3, SERPINB12, SERPINB13, SERPINB5, SERPINB6, SERPINB7, SERPIND1, SERPINE1, SERPINF1, SERPINF2, SERPINH1, SERPINI1, SERTAD2, SERTAD4, SESN2, SESN3, SET, SETBP1, SETD1A, SETD1B,
SETD2, SETD3, SETD5, SETD6, SETD7, SETDB1, SETDB2, SETX, SEZ6, SEZ6L2, SF1, SF3A1, SF3A2, SF3A3, SF3B1, SF3B2, SF3B3, SF3B4, SF3B5, SF3B6, SFMBT1, SFMBT2, SFN, SFPQ, SFR1,
SFRP1, SFSWAP, SFT2D1, SFT2D2, SFTPC, SFXN1, SFXN2, SFXN3, SFXN4, SGCA, SGCD, SGCG, SGIP1, SGK1, SGMS1, SGMS2, SGO1, SGPL1, SGSM2, SGSM3, SGTA, SGTB, SH2B2, SH2B3, SH2D1B,
SH2D3A, SH2D4A, SH2D4B, SH2D5, SH2D7, SH3BGR, SH3BGRL, SH3BGRL2, SH3BP2, SH3BP4, SH3BP5, SH3BP5L, SH3GL1, SH3GL2, SH3GLB1, SH3GLB2, SH3KBP1, SH3PXD2A, SH3RF2, SH3RF3, SH3TC1, SH3TC2, SH3YL1, SHANK1, SHANK2,
SHANK3, SHARPIN, SHB, SHC1, SHC2, SHC3, SHCBP1, SHCBP1L, SHE, SHF, SHFL, SHH, SHISA2, SHISA3, SHISA4, SHISA5, SHISA6, SHISAL1, SHLD1, SHLD2, SHMT2, SHOC1, SHOC2, SHPK, SHPRH,
SHROOM1, SHROOM2, SHROOM4, SHTN1, SIAE, SIAH1, SIDT1, SIDT2, SIGLEC10, SIGLEC5, SIGLEC7, SIGLEC9, SIGLECL1, SIGMAR1, SIK1, SIK2, SIK3, SIKE1, SIL1, SIM1, SIM2, SIMC1, SIN3A, SIN3B, SIPA1,
SIPA1L1, SIPA1L2, SIPA1L3, SIRAL1, SIRAL2, SIRPA, SIRPB2, SIRPD, SIRT1, SIRT3, SIRT4, SIRT5, SIRT7, SIX2, SIX5, SIX6, SKA1, SKA3, SKAP1, SKAP2, SKI, SKIC3, SKIC8, SKIL, SKOR1,
SKOR2, SKP1, SKP2, SLAIN1, SLAMF6, SLAMF7, SLAMF9, SLBP, SLC10A1, SLC10A3, SLC10A4, SLC10A7, SLC11A2, SLC12A2, SLC12A4, SLC12A6, SLC12A7, SLC12A8, SLC13A3, SLC14A2, SLC15A1, SLC15A3, SLC15A4, SLC15A5, SLC16A10,
SLC16A12, SLC16A14, SLC16A3, SLC16A4, SLC16A7, SLC17A5, SLC17A6, SLC18A2, SLC18A3, SLC18B1, SLC19A2, SLC19A3, SLC1A1, SLC1A2, SLC1A3, SLC1A4, SLC1A6, SLC20A1, SLC20A2, SLC22A11, SLC22A16, SLC22A2, SLC22A23, SLC22A24, SLC22A25,
SLC22A3, SLC23A1, SLC23A3, SLC24A3, SLC25A1, SLC25A10, SLC25A11, SLC25A12, SLC25A13, SLC25A15, SLC25A2, SLC25A20, SLC25A21, SLC25A22, SLC25A23, SLC25A24, SLC25A25, SLC25A26, SLC25A27, SLC25A29, SLC25A3, SLC25A30, SLC25A31, SLC25A32, SLC25A33,
SLC25A36, SLC25A38, SLC25A39, SLC25A4, SLC25A41, SLC25A42, SLC25A48, SLC25A5, SLC25A53, SLC25A6, SLC26A11, SLC26A2, SLC26A4, SLC26A6, SLC26A8, SLC27A1, SLC27A2, SLC27A3, SLC27A4, SLC27A5, SLC27A6, SLC28A2, SLC29A1, SLC29A2, SLC29A3,
SLC2A1, SLC2A10, SLC2A12, SLC2A13, SLC2A2, SLC2A4, SLC2A5, SLC2A6, SLC2A7, SLC2A8, SLC30A2, SLC30A4, SLC30A5, SLC30A9, SLC31A1, SLC31A2, SLC32A1, SLC33A1, SLC35A2, SLC35B3, SLC35B4, SLC35D3, SLC35D4, SLC35E1, SLC35E2B,
SLC35E3, SLC35F1, SLC35F3, SLC35F4, SLC35F5, SLC35F6, SLC35G2, SLC35H1, SLC36A1, SLC36A4, SLC37A1, SLC37A2, SLC38A10, SLC38A11, SLC38A12, SLC38A2, SLC38A4, SLC38A7, SLC38A9, SLC39A1, SLC39A10, SLC39A14, SLC39A2, SLC39A3, SLC39A5,
SLC39A8, SLC39A9, SLC41A1, SLC41A3, SLC43A1, SLC43A3, SLC44A5, SLC45A4, SLC46A3, SLC47A1, SLC47A2, SLC49A3, SLC4A1, SLC4A10, SLC4A1AP, SLC4A3, SLC4A4, SLC4A5, SLC4A7, SLC4A9, SLC50A1, SLC51A, SLC51B, SLC52A1, SLC52A3,
SLC5A10, SLC5A11, SLC5A12, SLC5A3, SLC5A5, SLC5A9, SLC60A2, SLC61A1, SLC66A1, SLC66A1LP, SLC66A2, SLC67A2, SLC6A1, SLC6A13, SLC6A16, SLC6A17, SLC6A20, SLC6A3, SLC6A8, SLC6A9, SLC71A2, SLC75A1, SLC7A1, SLC7A10, SLC7A4,
SLC7A5, SLC7A6OS, SLC7A7, SLC8A1, SLC8A2, SLC8A3, SLC9A1, SLC9A2, SLC9A3, SLC9A5, SLC9A6, SLC9A7, SLC9A8, SLC9B1, SLC9B2, SLC9C2, SLC9D1, SLCO2A1, SLCO4A1, SLCO6A1, SLF2, SLFN11, SLFN12, SLFN12L, SLFN13,
SLFN14, SLFN5, SLIRP, SLIT2, SLIT3, SLITRK2, SLITRK3, SLITRK4, SLITRK5, SLITRK6, SLTM, SLU7, SLX1B, SLX4, SLX4IP, SLX9, SMAD1, SMAD2, SMAD4, SMAD7, SMAD9, SMAGP, SMAP1, SMAP2, SMARCA1,
SMARCA2, SMARCA4, SMARCA5, SMARCAD1, SMARCB1, SMARCC1, SMARCC2, SMARCD1, SMARCD3, SMARCE1, SMC1A, SMC3, SMC4, SMC5, SMC6, SMCO2, SMCO3, SMCO4, SMCR8, SMDT1, SMG1, SMG6, SMG8, SMG9, SMIM14,
SMIM20, SMIM23, SMIM29, SMIM7, SMN2, SMO, SMOC1, SMOX, SMPD1, SMPD2, SMPD3, SMPD4, SMPDL3A, SMPDL3B, SMTN, SMTNL1, SMTNL2, SMU1, SMYD2, SMYD3, SMYD4, SMYD5, SNAI1, SNAI2, SNAI3,
SNAP23, SNAP25, SNAP29, SNAP47, SNAP91, SNAPC5, SNAPIN, SNCA, SNCAIP, SNCB, SNCG, SND1, SNED1, SNF8, SNIP1, SNN, SNORC, SNRK, SNRNP200, SNRNP25, SNRNP27, SNRNP35, SNRNP40, SNRNP48, SNRNP70,
SNRPA, SNRPA1, SNRPC, SNRPD1, SNRPD2, SNRPD3, SNRPG, SNTA1, SNTB1, SNU13, SNUPN, SNW1, SNX10, SNX11, SNX12, SNX14, SNX15, SNX16, SNX17, SNX20, SNX21, SNX22, SNX24, SNX25, SNX29,
SNX3, SNX30, SNX31, SNX32, SNX33, SNX4, SNX5, SNX7, SNX8, SNX9, SOAT2, SOBP, SOCS1, SOCS2, SOCS3, SOCS4, SOCS5, SOCS7, SOD1, SOD2, SOD3, SOFU1, SON, SORBS1, SORBS2,
SORCS1, SORCS3, SORL1, SORT1, SOS2, SOST, SOWAHA, SOWAHB, SOWAHC, SOX10, SOX11, SOX15, SOX17, SOX2, SOX30, SOX4, SOX6, SOX7, SOX8, SOX9, SP1, SP100, SP110, SP140, SP2,
SP3, SP4, SP6, SP8, SP9, SPACA5, SPACA9, SPAG16, SPAG17, SPAG4, SPAG5, SPAG6, SPAG7, SPAG8, SPAG9, SPANXB1, SPANXC, SPANXD, SPANXN4, SPARC, SPARCL1, SPART, SPAST, SPATA17, SPATA2,
SPATA20, SPATA21, SPATA24, SPATA25, SPATA2L, SPATA31D1, SPATA31F1, SPATA31H1, SPATA31J1, SPATA32, SPATA33, SPATA45, SPATA6, SPATA6L, SPATA7, SPATC1, SPATC1L, SPATS2, SPATS2L, SPCS1, SPCS2, SPCS3, SPDL1, SPDYC, SPDYE1,
SPDYE2, SPDYE4, SPECC1, SPEG, SPEN, SPG11, SPG21, SPHK1, SPHKAP, SPI1, SPIC, SPICE1, SPIDR, SPIN1, SPIN2A, SPIN2B, SPINK13, SPINK2, SPINK4, SPINK6, SPINK8, SPINT1, SPIRE1, SPMAP1, SPMIP3,
SPMIP7, SPNS1, SPOCD1, SPOCK1, SPOCK2, SPON2, SPOP, SPOPL, SPOUT1, SPP1, SPPL2A, SPR, SPRED1, SPRTN, SPRY1, SPRY2, SPRY3, SPRY4, SPRYD3, SPRYD7, SPSB1, SPSB3, SPTA1, SPTAN1, SPTB,
SPTBN1, SPTBN2, SPTBN4, SPTLC1, SPTLC2, SPTY2D1, SPX, SPZ1, SQLE, SQOR, SRA1, SRARP, SRBD1, SRCAP, SRD5A3, SREBF1, SREBF2, SREK1, SRF, SRGAP1, SRGAP2, SRGAP3, SRL, SRM, SRMS,
SRP19, SRP54, SRP72, SRPK1, SRPK2, SRPX2, SRR, SRRD, SRRM1, SRRM2, SRRM3, SRRM4, SRRM5, SRRT, SRSF1, SRSF10, SRSF11, SRSF12, SRSF2, SRSF3, SRSF4, SRSF5, SRSF6, SRSF7, SRSF9,
SS18, SS18L1, SSB, SSBP1, SSBP2, SSC4D, SSC5D, SSH3, SSMEM1, SSR1, SSR2, SSR3, SSR4, SSTR3, SSTR4, SSX2IP, ST13, ST18, ST3GAL2, ST3GAL3, ST3GAL4, ST3GAL6, ST6GALNAC1, ST6GALNAC3, ST6GALNAC4,
ST6GALNAC6, ST7, ST7-OT4, ST7L, ST8SIA1, ST8SIA2, ST8SIA3, ST8SIA4, ST8SIA5, ST8SIA6, STAB1, STAB2, STAC, STAC2, STAG1, STAG2, STAG3, STAM, STAM2, STAMBP, STAMBPL1, STAP1, STAP2, STAR, STARD10,
STARD13, STARD3, STARD3NL, STARD4, STARD5, STARD6, STARD7, STARD8, STARD9, STAT2, STAT3, STAT4, STAT5A, STAT5B, STAU1, STAU2, STBD1, STC1, STC2, STEAP1, STEAP2, STEAP3, STEEP1, STIM1, STIM2,
STING1, STIP1, STK10, STK11, STK11IP, STK16, STK17A, STK17B, STK25, STK26, STK31, STK32A, STK32B, STK32C, STK33, STK35, STK36, STK38, STK38L, STK39, STK4, STKLD1, STMN1, STMN4, STN1,
STOM, STOML1, STOML2, STOML3, STON2, STOX1, STPG3, STRA13, STRA6, STRADB, STRAP, STRBP, STRC, STRIP1, STRIP2, STRN, STRN3, STS, STT3A, STT3B, STUB1, STX10, STX11, STX12, STX16,
STX17, STX18, STX19, STX1A, STX2, STX5, STX6, STX7, STX8, STXBP1, STXBP3, STXBP4, STXBP5, STXBP6, STYK1, STYX, STYXL1, STYXL2, SUB1, SUCLA2, SUCLG1, SUCO, SUDS3, SUFU, SUGCT,
SUGP1, SUGP2, SUGT1, SULF2, SULT1B1, SULT1C3, SULT1E1, SULT2A1, SULT2B1, SULT4A1, SUMF2, SUMO1, SUMO2, SUMO3, SUMO4, SUN2, SUN3, SUOX, SUPT16H, SUPT20H, SUPT3H, SUPT4H1, SUPT5H, SUPT6H, SUPT7L,
SUPV3L1, SURF1, SURF2, SURF6, SUSD2, SUSD3, SUSD4, SUSD5, SUSD6, SV2B, SV2C, SVBP, SVEP1, SVIL, SVIP, SVOPL, SWI5, SWSAP1, SWT1, SYAP1, SYBU, SYCE3, SYCP2L, SYCP3, SYDE1,
SYDE2, SYF2, SYK, SYMPK, SYN3, SYNCRIP, SYNDIG1L, SYNE1, SYNGR1, SYNGR2, SYNGR3, SYNGR4, SYNJ1, SYNJ2, SYNPO, SYNPO2, SYNPO2L, SYNRG, SYP, SYT10, SYT11, SYT12, SYT13, SYT14, SYT15,
SYT17, SYT4, SYT5, SYT6, SYT7, SYT8, SYTL1, SYTL2, SYTL3, SYTL4, SYTL5, SYVN1, SZRD1, SZT2, TAB1, TAB3, TAC1, TAC3, TACC1, TACC2, TACC3, TACO1, TACR3, TADA1, TADA2B,
TADA3, TAF1, TAF10, TAF12, TAF13, TAF15, TAF1A, TAF1D, TAF4, TAF4B, TAF5, TAF6, TAF6L, TAF7, TAF8, TAFA1, TAFA2, TAFAZZIN, TAGAP, TAGLN3, TAL1, TALDO1, TAMALIN, TANC1, TANC2,
TANGO2, TANGO6, TANK, TAOK1, TAOK3, TAPBPL, TAPT1, TARBP1, TARBP2, TARDBP, TARM1, TARS1, TARS2, TARS3, TAS1R1, TAS2R42, TASOR, TASOR2, TASP1, TATDN1, TATDN2, TATDN3, TBATA, TBC1D1, TBC1D12,
TBC1D13, TBC1D14, TBC1D15, TBC1D16, TBC1D19, TBC1D20, TBC1D21, TBC1D22B, TBC1D23, TBC1D25, TBC1D26, TBC1D28, TBC1D2B, TBC1D3, TBC1D30, TBC1D31, TBC1D32, TBC1D3B, TBC1D3C, TBC1D3F, TBC1D3H, TBC1D4, TBC1D5, TBC1D7, TBC1D8,
TBC1D8B, TBC1D9, TBC1D9B, TBCA, TBCB, TBCC, TBCE, TBCEL, TBCK, TBK1, TBKBP1, TBL1X, TBL1XR1, TBL1Y, TBL3, TBP, TBPL2, TBR1, TBX15, TBX18, TBX19, TBX2, TBX21, TBX22, TBX4,
TBX5, TBXAS1, TC2N, TCAF2, TCEA1, TCEA2, TCEA3, TCEAL1, TCEAL3, TCEAL5, TCEAL6, TCEAL7, TCEAL9, TCEANC2, TCERG1, TCF12, TCF15, TCF20, TCF25, TCF3, TCF4, TCF7L2, TCFL5, TCHP, TCL1B,
TCOF1, TCP1, TCP10L, TCP10L2, TCP11L1, TCP11L2, TCTA, TCTN1, TCTN2, TCTN3, TDG, TDO2, TDRD1, TDRD10, TDRD12, TDRD3, TDRD5, TDRD7, TDRD9, TDRKH, TDRP, TEC, TECPR2, TECR, TEDC1,
TEDC2, TEF, TEK, TEKT1, TEKT2, TEKT4, TEKTIP1, TELO2, TENM1, TENM2, TENM3, TENT4A, TENT5A, TENT5C, TEP1, TERB1, TERB2, TERF2, TERF2IP, TES, TESC, TESK1, TESK2, TESMIN, TESPA1,
TET1, TET2, TET3, TEX10, TEX11, TEX12, TEX13B, TEX14, TEX15, TEX2, TEX26, TEX29, TEX35, TEX47, TEX55, TEX56P, TEX9, TF, TFAM, TFAP2B, TFAP2C, TFAP2D, TFAP4, TFB1M, TFCP2L1,
TFDP1, TFDP2, TFE3, TFEC, TFG, TFIP11, TFPI, TFPT, TFR2, TFRC, TGDS, TGFA, TGFB1I1, TGFB3, TGFBI, TGFBR3, TGIF1, TGIF2LY, TGM2, TGM3, TGM4, TGM5, TGM6, TGOLN2, TGS1,
THADA, THAP10, THAP11, THAP12, THAP2, THAP3, THAP5, THAP6, THAP7, THAP9, THBS2, THBS3, THEM6, THEMIS2, THG1L, THNSL1, THOC1, THOC2, THOC3, THOC5, THOC6, THOC7, THOP1, THRA, THRAP3,
THRB, THRSP, THSD1, THSD4, THSD7B, THUMPD1, THUMPD2, THUMPD3, THY1, THYN1, TIAM1, TIAM2, TICAM1, TIFA, TIGAR, TIGD1, TIGD3, TIGD4, TIGD6, TIGD7, TIMCC, TIMD4, TIMELESS, TIMM10, TIMM10B,
TIMM13, TIMM17A, TIMM21, TIMM23B, TIMM29, TIMM44, TIMM50, TIMM8A, TIMM8B, TIMM9, TIMMDC1, TIMP1, TIMP2, TIMP3, TIMP4, TINAG, TIPARP, TIPRL, TJAP1, TJP1, TJP2, TJP3, TK2, TKT, TKTL1,
TLCD1, TLCD4, TLDC2, TLE1, TLE2, TLK1, TLN1, TLN2, TLR4, TLR5, TLR7, TLR9, TLX2, TLX3, TM2D2, TM2D3, TM4SF1, TM7SF2, TM7SF3, TM9SF1, TM9SF2, TM9SF3, TM9SF4, TMA16, TMBIM1,
TMBIM6, TMC1, TMC3, TMC5, TMC6, TMC7, TMC8, TMCC1, TMCC2, TMCC3, TMCO4, TMCO6, TMED10, TMED2, TMED4, TMED5, TMED9, TMEM100, TMEM102, TMEM106B, TMEM106C, TMEM107, TMEM108, TMEM109, TMEM115,
TMEM116, TMEM119, TMEM120B, TMEM123, TMEM126A, TMEM126B, TMEM127, TMEM128, TMEM129, TMEM130, TMEM131, TMEM131L, TMEM132B, TMEM132C, TMEM134, TMEM138, TMEM139, TMEM140, TMEM141, TMEM143, TMEM144, TMEM145, TMEM150A, TMEM151A, TMEM154,
TMEM156, TMEM160, TMEM161A, TMEM164, TMEM165, TMEM168, TMEM17, TMEM170A, TMEM170B, TMEM171, TMEM175, TMEM176A, TMEM176B, TMEM179B, TMEM18, TMEM181, TMEM182, TMEM184B, TMEM184C, TMEM187, TMEM190, TMEM192, TMEM196, TMEM200A, TMEM200C,
TMEM201, TMEM204, TMEM205, TMEM208, TMEM214, TMEM215, TMEM219, TMEM221, TMEM222, TMEM223, TMEM225, TMEM229A, TMEM229B, TMEM230, TMEM231, TMEM232, TMEM233, TMEM234, TMEM237, TMEM242, TMEM245, TMEM248, TMEM25, TMEM253, TMEM254,
TMEM255A, TMEM255B, TMEM258, TMEM259, TMEM260, TMEM263, TMEM266, TMEM268, TMEM273, TMEM31, TMEM35A, TMEM35B, TMEM38A, TMEM38B, TMEM39A, TMEM39B, TMEM41A, TMEM41B, TMEM44, TMEM45A, TMEM45B, TMEM47, TMEM50B, TMEM51, TMEM52,
TMEM52B, TMEM53, TMEM59L, TMEM61, TMEM62, TMEM63B, TMEM63C, TMEM64, TMEM65, TMEM67, TMEM68, TMEM70, TMEM71, TMEM74, TMEM74B, TMEM78, TMEM86A, TMEM86B, TMEM87A, TMEM87B, TMEM88, TMEM8B, TMEM9, TMEM94, TMEM98,
TMEM9B, TMF1, TMIE, TMIGD1, TMLHE, TMOD1, TMOD2, TMOD3, TMPO, TMPPE, TMPRSS11B, TMPRSS11F, TMPRSS12, TMPRSS13, TMPRSS3, TMPRSS4, TMPRSS7, TMSB4X, TMT1A, TMT1B, TMTC1, TMTC2, TMTC3, TMTC4, TMUB1,
TMUB2, TMX1, TMX2, TMX3, TMX4, TNFAIP1, TNFAIP3, TNFRSF10B, TNFRSF10C, TNFRSF11A, TNFRSF11B, TNFRSF12A, TNFRSF13B, TNFRSF13C, TNFRSF14, TNFRSF17, TNFRSF19, TNFRSF1A, TNFRSF1B, TNFRSF21, TNFRSF6B, TNFRSF9, TNFSF10, TNFSF12, TNFSF13B,
TNFSF14, TNFSF15, TNFSF18, TNFSF4, TNFSF9, TNIK, TNIP1, TNIP2, TNIP3, TNK1, TNK2, TNMD, TNN, TNNI1, TNPO1, TNPO2, TNPO3, TNRC18, TNRC6A, TNS4, TOB1, TOB2, TOGARAM1, TOGARAM2, TOLLIP,
TOM1, TOM1L1, TOM1L2, TOMM20, TOMM22, TOMM34, TOMM40, TOMM5, TOMM70, TOP1, TOP1MT, TOP2A, TOP2B, TOP6BL, TOPAZ1, TOPBP1, TOR1A, TOR1AIP1, TOR1B, TOR4A, TOX3, TOX4, TP53, TP53AIP1, TP53BP1,
TP53BP2, TP53I11, TP53I3, TP53INP1, TP53RK, TP53TG3C, TP63, TP73, TPBG, TPCN1, TPD52, TPD52L1, TPD52L3, TPGS2, TPH1, TPH2, TPI1, TPK1, TPM1, TPM3, TPM4, TPO, TPP1, TPP2, TPPP,
TPPP2, TPPP3, TPR, TPRA1, TPRG1, TPRKB, TPRX1, TPSD1, TPSG1, TPST1, TPST2, TPX2, TRA2B, TRABD, TRABD2A, TRADD, TRAF1, TRAF2, TRAF3, TRAF3IP2, TRAF4, TRAF5, TRAF6, TRAF7, TRAFD1,
TRAIP, TRAK1, TRAK2, TRAM1, TRAM2, TRANK1, TRAP1, TRAPPC1, TRAPPC12, TRAPPC13, TRAPPC14, TRAPPC2, TRAPPC2L, TRAPPC3, TRAPPC4, TRAPPC6B, TRAPPC8, TRAPPC9, TRAT1, TRDMT1, TREM1, TREM2, TREML2, TREML4, TRERF1,
TREX1, TRH, TRIAP1, TRIB3, TRIM11, TRIM14, TRIM2, TRIM21, TRIM22, TRIM23, TRIM24, TRIM25, TRIM28, TRIM3, TRIM32, TRIM33, TRIM35, TRIM36, TRIM37, TRIM38, TRIM41, TRIM42, TRIM43, TRIM44, TRIM46,
TRIM47, TRIM5, TRIM50, TRIM52, TRIM55, TRIM56, TRIM58, TRIM59, TRIM60, TRIM64C, TRIM65, TRIM66, TRIM67, TRIM68, TRIM69, TRIM7, TRIM71, TRIM8, TRIML1, TRIO, TRIOBP, TRIP11, TRIP12, TRIP13, TRIP4,
TRIP6, TRIT1, TRMT1, TRMT112, TRMT13, TRMT1L, TRMT2A, TRMT2B, TRMT6, TRMT61B, TRMT9B, TRNAU1AP, TRNT1, TRO, TROAP, TRPA1, TRPC1, TRPC5, TRPC7, TRPM1, TRPM2, TRPM5, TRPM6, TRPM7, TRPM8,
TRPT1, TRPV4, TRRAP, TRUB2, TSACC, TSC1, TSC2, TSC22D2, TSEN15, TSEN2, TSEN34, TSEN54, TSFM, TSG101, TSGA10, TSHR, TSHZ1, TSHZ2, TSHZ3, TSKS, TSKU, TSLIG2, TSLIG3A, TSLIG3B, TSLIG3C,
TSN, TSNAX, TSNAXIP1, TSPAN12, TSPAN13, TSPAN14, TSPAN15, TSPAN2, TSPAN3, TSPAN31, TSPAN32, TSPAN33, TSPAN4, TSPAN7, TSPAN9, TSPEAR, TSPO, TSPOAP1, TSPYL1, TSPYL2, TSPYL4, TSR2, TSR3, TSSK3, TST,
TSTD1, TSTD2, TTC1, TTC12, TTC13, TTC14, TTC16, TTC19, TTC21A, TTC21B, TTC22, TTC23, TTC24, TTC27, TTC3, TTC31, TTC32, TTC33, TTC38, TTC39A, TTC4, TTC5, TTC7A, TTC7B, TTC9C,
TTF1, TTF2, TTI1, TTI2, TTK, TTLL10, TTLL11, TTLL13, TTLL2, TTLL4, TTLL6, TTLL7, TTLL9, TTN, TUB, TUBA1A, TUBA1B, TUBA1C, TUBA3C, TUBA3E, TUBA4A, TUBA8, TUBAL3, TUBB1, TUBB2A,
TUBB2B, TUBB3, TUBB4A, TUBB4B, TUBB6, TUBB8, TUBD1, TUBE1, TUBG1, TUBG2, TUBGCP2, TUBGCP3, TUBGCP4, TUBGCP5, TUFM, TUFT1, TULP3, TULP4, TUSC1, TUSC2, TUT4, TUT7, TWF1, TWNK, TWSG1,
TXLNA, TXLNB, TXLNG, TXN2, TXNDC11, TXNDC12, TXNDC15, TXNDC16, TXNDC17, TXNDC2, TXNDC8, TXNDC9, TXNIP, TXNL1, TXNRD1, TXNRD2, TYMP, TYMS, TYMSOS, TYROBP, TYSND1, TYW1, TYW2, TYW3, TYW5,
U2AF1, U2AF1L4, U2AF2, U2SURP, UACA, UAP1, UAP1L1, UBA1, UBA2, UBA3, UBA5, UBA52, UBA7, UBAC1, UBAC2, UBALD2, UBAP1, UBAP2L, UBASH3A, UBASH3B, UBB, UBC, UBE2C, UBE2D1, UBE2D2,
UBE2D4, UBE2E1, UBE2E2, UBE2E3, UBE2F, UBE2G1, UBE2H, UBE2I, UBE2J1, UBE2K, UBE2M, UBE2N, UBE2NL, UBE2O, UBE2S, UBE2T, UBE2U, UBE2W, UBE2Z, UBE3A, UBE3B, UBE3C, UBE3D, UBE4B, UBFD1,
UBL4A, UBL4B, UBL7, UBLCP1, UBN2, UBQLN1, UBQLN2, UBR1, UBR2, UBR3, UBR4, UBR5, UBR7, UBTD2, UBTF, UBXN1, UBXN10, UBXN4, UBXN6, UBXN7, UCHL1, UCHL3, UCHL5, UCK1, UCKL1,
UCMA, UCN, UCN3, UCP1, UCP2, UCP3, UEVLD, UFC1, UFL1, UFM1, UFSP1, UFSP2, UGCG, UGGT1, UGGT2, UGT8, UHRF2, ULBP1, ULBP3, ULK2, ULK3, ULK4, UMODL1, UMODL1-AS1, UMPS,
UNC13C, UNC50, UNC5C, UNC80, UNC93A, UNC93B1, UNG, UNK, UPF1, UPF3A, UPF3B, UPK1B, UPK3BL2, UQCC1, UQCC2, UQCC3, UQCC5, UQCC6, UQCRB, UQCRC1, UQCRC2, UQCRFS1, UQCRH, UQCRQ, URB1,
URB2, URGCP, URM1, UROC1, UROD, UROS, USE1, USF1, USF3, USH1C, USH1G, USHBP1, USO1, USP1, USP10, USP11, USP12, USP13, USP14, USP15, USP16, USP2, USP20, USP22, USP24,
USP25, USP28, USP29, USP30, USP31, USP32, USP33, USP35, USP37, USP40, USP42, USP43, USP44, USP45, USP46, USP47, USP48, USP49, USP5, USP50, USP53, USP54, USP6, USP6NL, USP7,
USP9X, USPL1, UST, UTP11, UTP14C, UTP18, UTP3, UTP4, UTP6, UTRN, UTS2, UTS2B, UTY, UVRAG, UVSSA, UXS1, UXT, VAC14, VAMP1, VAMP4, VAMP7, VAMP8, VANGL2, VAPA, VAPB,
VASH1, VASH2, VASN, VASP, VAT1L, VAV1, VAV2, VAV3, VBP1, VCAM1, VCAN, VCF2, VCL, VCP, VCPKMT, VDAC1, VDAC2, VDAC3, VEGFA, VEGFD, VENTX, VEPH1, VEZF1, VEZT, VGF,
VGLL1, VGLL4, VIL1, VIM, VIP, VIPAS39, VIPR1, VIRMA, VIT, VKORC1, VKORC1L1, VLDLR, VMA12, VMA21, VMA22, VMP1, VN1R2, VNN3P, VPREB1, VPREB3, VPS13A, VPS13C, VPS16, VPS26B, VPS26C,
VPS28, VPS29, VPS33A, VPS33B, VPS35, VPS36, VPS37A, VPS37B, VPS37C, VPS37D, VPS41, VPS45, VPS4A, VPS4B, VPS50, VPS51, VPS53, VPS8, VPS9D1, VRK1, VRK3, VRTN, VSIG1, VSIG4, VSIG8,
VSIR, VSTM2A, VSTM2L, VSTM4, VSTM5, VSX2, VTA1, VTCN1, VTI1A, VTI1B, VWA1, VWA2, VWA3A, VWA3B, VWA5A, VWA5B1, VWA5B2, VWA8, VWC2, VWC2L, VWCE, VWDE, VWF, VXN, WAC,
WAPL, WAS, WASF1, WASF2, WASF3, WASH4P, WASHC2A, WASHC3, WASHC4, WASHC5, WASL, WBP1, WBP11, WBP1L, WBP2NL, WBP4, WDCP, WDFY1, WDFY3, WDFY4, WDPCP, WDR1, WDR11, WDR12, WDR13,
WDR17, WDR18, WDR19, WDR24, WDR25, WDR26, WDR27, WDR3, WDR31, WDR33, WDR35, WDR36, WDR37, WDR41, WDR43, WDR44, WDR45B, WDR46, WDR47, WDR48, WDR49, WDR53, WDR55, WDR59, WDR6,
WDR62, WDR7, WDR70, WDR73, WDR75, WDR76, WDR77, WDR81, WDR83, WDR86, WDR87, WDR88, WDR90, WDR91, WDR93, WDR97, WDSUB1, WDTC1, WEE1, WEE2, WFDC1, WFDC10A, WFDC2, WFDC3, WFDC5,
WFDC9, WFIKKN1, WFIKKN2, WFS1, WHAMM, WHRN, WIF1, WIPF1, WIPF2, WIPF3, WIPI1, WIPI2, WIZ, WNK1, WNK2, WNK4, WNT10B, WNT16, WNT2, WNT4, WNT7A, WNT7B, WRAP53, WRN, WRNIP1,
WSB1, WSB2, WSCD2, WT1, WTAP, WWC1, WWC2, WWC3, WWOX, WWP1, WWP2, WWTR1, XAF1, XAGE2, XAGE3, XAGE5, XBP1, XCR1, XIAP, XIRP1, XK, XKR3, XKR4, XKR6, XKR8,
XKR9, XKRX, XPA, XPC, XPNPEP1, XPNPEP2, XPO1, XPO5, XPO6, XPO7, XPOT, XPR1, XRCC1, XRCC4, XRCC5, XRCC6, XRN1, XRN2, XRRA1, XTBD1, XYLB, XYLT1, XYLT2, YAE1, YAF2,
YARS1, YARS2, YBEY, YBX1, YBX2, YBX3, YEATS2, YES1, YG018, YI025, YI029, YIF1B, YIPF1, YIPF2, YIPF3, YIPF4, YIPF6, YIPF7, YJU2, YJU2B, YK004, YK019, YKT6, YLPM1, YOD1,
YPEL1, YPEL2, YPEL3, YPEL4, YPEL5, YQ037, YRDC, YTHDC1, YTHDF2, YU007, YWHAB, YWHAE, YWHAG, YWHAH, YWHAQ, YWHAZ, YY1, YY1AP1, ZAP70, ZAR1L, ZBED10P, ZBED11, ZBED2, ZBED3, ZBED4,
ZBED5, ZBED8, ZBED8L, ZBTB1, ZBTB10, ZBTB11, ZBTB14, ZBTB16, ZBTB17, ZBTB2, ZBTB20, ZBTB25, ZBTB26, ZBTB3, ZBTB33, ZBTB34, ZBTB35, ZBTB37, ZBTB39, ZBTB4, ZBTB41, ZBTB44, ZBTB45, ZBTB46, ZBTB48,
ZBTB49, ZBTB7A, ZBTB8A, ZC2HC1A, ZC2HC1B, ZC3H10, ZC3H11A, ZC3H11D, ZC3H12A, ZC3H12C, ZC3H12D, ZC3H13, ZC3H14, ZC3H15, ZC3H18, ZC3H3, ZC3H4, ZC3H6, ZC3H7A, ZC3H7B, ZC3H8, ZC3HAV1, ZC3HC1, ZC4H2, ZCCHC10,
ZCCHC12, ZCCHC17, ZCCHC24, ZCCHC4, ZCCHC7, ZCCHC8, ZCCHC9, ZCRB1, ZCWPW1, ZCWPW2, ZDBF2, ZDHHC12, ZDHHC13, ZDHHC15, ZDHHC17, ZDHHC18, ZDHHC20, ZDHHC23, ZDHHC24, ZDHHC3, ZDHHC5, ZDHHC8, ZDHHC9, ZEB1, ZEB2,
ZFAND1, ZFAND2A, ZFAND2B, ZFAND4, ZFAND5, ZFAND6, ZFC3H1, ZFHX2, ZFHX3, ZFHX4, ZFP14, ZFP28, ZFP3, ZFP36, ZFP36L1, ZFP41, ZFP42, ZFP69B, ZFP90, ZFPL1, ZFPM1, ZFPM2, ZFR, ZFR2, ZFTRAF1,
ZFX, ZFY, ZFYVE16, ZFYVE19, ZFYVE26, ZFYVE27, ZFYVE9, ZG16, ZGLP1, ZGPAT, ZHX2, ZHX3, ZIC1, ZIC4, ZIM3, ZKSCAN3, ZKSCAN4, ZKSCAN5, ZKSCAN8, ZMAT2, ZMAT5, ZMIZ2, ZMPSTE24, ZMYM2, ZMYM3,
ZMYM4, ZMYM5, ZMYND10, ZMYND11, ZMYND19, ZMYND8, ZNF100, ZNF101, ZNF114, ZNF124, ZNF132, ZNF133, ZNF134, ZNF135, ZNF140, ZNF143, ZNF146, ZNF148, ZNF155, ZNF16, ZNF160, ZNF165, ZNF169, ZNF174, ZNF177,
ZNF18, ZNF181, ZNF184, ZNF189, ZNF195, ZNF2, ZNF200, ZNF207, ZNF211, ZNF213, ZNF217, ZNF219, ZNF22, ZNF222, ZNF226, ZNF227, ZNF232, ZNF233, ZNF236, ZNF24, ZNF248, ZNF25, ZNF250, ZNF251, ZNF263,
ZNF267, ZNF268, ZNF274, ZNF275, ZNF276, ZNF280A, ZNF280C, ZNF280D, ZNF282, ZNF287, ZNF292, ZNF296, ZNF3, ZNF300, ZNF304, ZNF317, ZNF318, ZNF320, ZNF322, ZNF324, ZNF326, ZNF333, ZNF34, ZNF341, ZNF343,
ZNF345, ZNF346, ZNF347, ZNF35, ZNF354A, ZNF354B, ZNF354C, ZNF362, ZNF366, ZNF37A, ZNF382, ZNF384, ZNF385A, ZNF385D, ZNF391, ZNF394, ZNF396, ZNF397, ZNF407, ZNF408, ZNF414, ZNF415, ZNF417, ZNF419, ZNF420,
ZNF423, ZNF426, ZNF428, ZNF430, ZNF431, ZNF436, ZNF438, ZNF44, ZNF443, ZNF445, ZNF451, ZNF454, ZNF460, ZNF461, ZNF462, ZNF467, ZNF470, ZNF471, ZNF473, ZNF474, ZNF480, ZNF483, ZNF484, ZNF487, ZNF488,
ZNF497, ZNF500, ZNF502, ZNF503, ZNF507, ZNF510, ZNF511, ZNF512, ZNF513, ZNF514, ZNF518B, ZNF519, ZNF521, ZNF524, ZNF526, ZNF527, ZNF529, ZNF532, ZNF540, ZNF541, ZNF543, ZNF544, ZNF546, ZNF547, ZNF548,
ZNF549, ZNF550, ZNF551, ZNF554, ZNF557, ZNF559, ZNF565, ZNF566, ZNF567, ZNF569, ZNF570, ZNF572, ZNF573, ZNF574, ZNF576, ZNF577, ZNF579, ZNF580, ZNF581, ZNF582, ZNF584, ZNF587, ZNF589, ZNF592, ZNF593,
ZNF597, ZNF598, ZNF599, ZNF606, ZNF607, ZNF608, ZNF609, ZNF610, ZNF613, ZNF614, ZNF615, ZNF618, ZNF619, ZNF620, ZNF622, ZNF623, ZNF624, ZNF638, ZNF639, ZNF641, ZNF646, ZNF649, ZNF652, ZNF653, ZNF654,
ZNF655, ZNF66, ZNF660, ZNF662, ZNF665, ZNF667, ZNF668, ZNF669, ZNF670, ZNF672, ZNF674, ZNF677, ZNF678, ZNF682, ZNF683, ZNF687, ZNF689, ZNF691, ZNF695, ZNF699, ZNF7, ZNF70, ZNF701, ZNF703, ZNF704,
ZNF706, ZNF707, ZNF709, ZNF71, ZNF710, ZNF711, ZNF717, ZNF738, ZNF74, ZNF740, ZNF747, ZNF749, ZNF750, ZNF75A, ZNF75D, ZNF76, ZNF764, ZNF766, ZNF768, ZNF770, ZNF771, ZNF772, ZNF773, ZNF774, ZNF776,
ZNF777, ZNF778, ZNF780A, ZNF780B, ZNF782, ZNF783, ZNF784, ZNF789, ZNF79, ZNF790, ZNF792, ZNF799, ZNF8, ZNF80, ZNF800, ZNF804A, ZNF804B, ZNF805, ZNF81, ZNF816, ZNF823, ZNF827, ZNF83, ZNF830, ZNF831,
ZNF835, ZNF837, ZNF839, ZNF84, ZNF844, ZNF85, ZNF860, ZNF875, ZNF891, ZNF90, ZNFX1, ZNG1A, ZNG1B, ZNG1E, ZNG1F, ZNHIT1, ZNHIT3, ZNHIT6, ZNRD2, ZNRF1, ZNRF3, ZP1, ZP2, ZP3, ZP4,
ZPR1, ZRANB1, ZRANB2, ZRANB3, ZSCAN1, ZSCAN12, ZSCAN16, ZSCAN18, ZSCAN2, ZSCAN20, ZSCAN21, ZSCAN22, ZSCAN23, ZSCAN29, ZSCAN30, ZSCAN31, ZSCAN4, ZSCAN5A, ZSCAN5B, ZSCAN5C, ZSCAN9, ZSWIM1, ZSWIM2, ZSWIM5, ZSWIM6,
ZSWIM7, ZSWIM8, ZUP1, ZW10, ZWILCH, ZWINT, ZXDA, ZXDB, ZYG11B, ZZEF1

Gene list: Lateral_ventricle
